Phenotype: female germ-line stem cell population maintenance
Species: Danio rerio
Database: ZFIN single-gene phenotypes, by affected structure or process
Description: The process by which an organism or tissue maintains a population of female germ-line stem cells.
Identifier: GO:0036099
Parent terms: is a germ-line stem cell population maintenance
Aspect: biological process

Genes whose perturbation gives this phenotype (1):
- nanos3 (nanos homolog 3): (disrupted) nanos3<fh49/fh49> ZDB-PUB-121220-11
